Organism: Homo sapiens
Source: ChEA3 tissue library, hematopoietic
Content: genes co-expressed with the factor in samples of this tissue

Co-expressed genes (300):
AP000349.1, AP000349.2, POGLUT2P1, RP11-281P11.1, SLC12A4, MMP11, RBISP2, RBM22P12, RPL7L1P4, RP11-365O16.1, RP1-199H16.6, TIFA, RP11-666A8.11, RP5-1073F15.1, AC022182.2, ZNG1F, HRC, CFL2, AP000705.8, GRB14, ODR4, RP11-98E6.1, METTL14, OR10Q1, NPY6RP,
ZNF734P, RP11-77I22.4, USPL1, RPS15AP3, AC004980.7, RPL7L1P2, NAPG, ACBD6, TPT1P14, SMAD1, TMEM17, ZNF827, RPL7P46, RPL7AP12, NUP88, PRCC, ETV2, DCLRE1C, IGHD, NAP1L5, SERINC5, AC009060.2, PGGT1BP1, ARPP21, RP5-1068B5.1,
PAPLN, ATP5MC1P5, RPL39P40, PLEKHA8, RP11-17M15.2, ZNF704, FRG1CP, APBB1IP, AL356585.1, AL356585.2, IGHVIII-44, SMARCC2, SPHAR, C1orf87, TMED4, NAE1, EFHC1, IGHVIII-38-1, TNFRSF21, HSPA8P9, SLC35D1, ATOSA, RPL7L1P13, WARS2, RPL7L1P1,
RP1-152L7.8, PIGCP1, FUCA2, RPL17P12, MIPEPP3, RP11-793H13.12, RP11-1109M24.14, RP1-69E11.3, RP11-433P17.1, AL513523.1, AL513523.2, DYNLT3P2, SFPQ, RPL7P22, RP11-638L3.4, TXLNB, RP11-195F19.29, PABPN1L, MYO18B, CCDC117, TANK, STK38, RP11-488L18.6, ARL8B, DDAH2,
RP11-159D12.5, AC073900.4, RP11-255H23.2, SNTG2, RP11-156F23.2, PTP4A2, RP11-823P9.3, TET1, ST13P16, WHAMM, RPS27P14, MBD4, MAGEA10, PRAMEF19, RPSAP42, EIF3FP3, IPO9, GGACT, HYDIN, NRTN, POU2AF3, TAT, CTD-2525I3.8, TCERG1L, RPL7L1P9,
GAPDHP46, RP11-382D8.3, GRAP, OR4K16P, ZNF862, JAK1, TNRC6C, TENT4B, MAP4K5, NECAP1P2, ARHGAP8, MDM2, PKN2, RPL12P9, HERC2P9, TAF13P2, IGHD3-3, CLUHP11, PHF10, ILDR1, CCDC124, RNF144A, RP11-101P17.14, PRR15L, FRMD8P1,
RPS8P6, STX8P1, MICU2, REXO2, RPL23AP22, RASSF5, FASLG, DPP8, RIMKLB, XXBAC-B444P24.10, TTN, EDRF1, RP11-475I24.1, EIF3FP1, AC133965.1, GPHN, EDEM1, RSRC1, AC007560.1, RP11-310E22.6, RP11-141C7.2, NPY, PIAS2, GLULP5, MOB1B,
TRGJ1, TRGJ2, SBDS, GOLGA3, CYP4V2, AC005008.3, ING1, PDRG1, TSLIG1, EXOC8, RP11-690C23.3, JMJD1C, RP11-107K17.2, ART4, ANKRD36, NIFKP3, AC006427.2, BIRC2, RP11-368P15.2, ACADL, FNIP1, PDHB, PALD1, ARHGAP42, CDKL3,
PINX1, RAG1, HNRNPH1, AC009963.6, FDFT1, AC005077.5, JAKMIP2, GABRA3, AC144530.1, CTC-329H14.1, MRPS11, FAM221B, DRC3, DUXAP8, UBTD2, RPL23AP93, GRHL2, ARID4A, PHF13, TMEM33, GNG5B, FAM197Y9, ANKRD10, RELL1, TOP2B,
TPT1P4, RPS15AP7, AC006499.6, GPR62, NBPF13P, ZNF395, RP5-998G20.1, RPL7L1P11, SEC22A, RP11-379K17.5, RP11-454P7.1, ARL15, RPS4XP15, ZNF780B, ACTG1P17, ZNF76, RNF180, RP11-544O24.2, CCT2, CCDC163, AC010412.1, AC022405.1, GGNBP1, DIPK2A, TNFRSF10A,
RP11-432F4.2, CADPS2, ZBTB1, RPSAP17, BAZ1B, EIF5B, RP11-369K16.1, RP11-111K18.1, RP11-157B13.1, RP11-157B13.14, TRGV9, MRLN, RP11-15B17.2, DDX23, KAT6A, RP11-467N20.11, RP11-12D5.4, ANKRD60, VENTXP4, IQCF5, BACC1, RP11-775A1.2, UBQLN4P2, CTD-2613O8.1, AC013269.5,
AJ239321.3, DENND4C, TBC1D3P6, AL596220.1, CENPW, SLC60A1, OR52E8, GPM6B, RP11-350E12.6, RP11-124D2.1, UNC93B8, AC016831.3, WNK2, ZNF90P2, TNFSF18, BTG3, CTD-2008P7.5, NDUFA10, RP4-631H13.5, RPSAP68, CAND1, GARIN2, KIAA1614, SNRPGP16, RP11-60C6.8

Transcription factor: CTCF (CCCTC-binding factor)
